MBD3 (methyl-CpG binding domain protein 3)
Homo sapiens, ChEA3 tissue library, prostate

Content: genes co-expressed with the factor in samples of this tissue

Co-expressed genes (300):
POLR2E, THOP1, THAP7, CSNK1G2, UBXN6, POLRMT, NUBP2, FAM174C, B3GAT3, BTBD2, FBXW5, MED16, ATG4D, MAP2K2, RPUSD1, ATP5F1D, TRABD, SGTA, ECI1, RNF40, SIRT6, ABHD8, CDC34, STK11, MRM1,
RHBDD3, DNLZ, TMEM259, TUFM, DUS1L, MRPL12, MRPL4, ZNF598, C21orf58, ZNF358, NCLN, PKN1, TKFC, DDX54, GET4, TEDC1, PRR22, OXLD1, PGP, TELO2, RANGAP1, NLE1, SAMD1, TSEN54, RPL18A,
NSMF, RALY, C19orf25, SOX12, SLC25A11, SCAND1, SLC25A1, MLST8, AP3D1, FBXL15, NAPRT, TBCB, TRMT2A, SPOUT1, TSSC4, MCAT, RITA1, JOSD2, PTGES2, URM1, FKBP8, NFKBIL1, TYSND1, SSNA1, UBE2S,
RABL6, P3H4, PCSK4, U2AF2, ESS2, TMEM129, CTB-50L17.10, APRT, GRHPR, CHTF18, COASY, TAF6L, PELP1, ITPK1, ABHD16B, MAPK12, LSM4, PIAS4, CCDC106, PYCR3, TIMM44, PAK4, TBL3, TSEN34, NLRX1,
SBF1, CLPP, CCDC137, ZNF48, WDR18, CISD3, ABHD17A, TRAF2, PSMD3, COMT, UCK1, NSUN5, VARS2, CCAR2, SLC27A4, TMEM161A, SNRNP25, TMEM250, RPS28, FPGS, CD320, SARS2, SLX9, NDOR1, SAC3D1,
ZMYND19, DGCR6L, RBM10, POLR3H, CLUH, METTL26, SLC39A3, RBM42, ZNF837, CACTIN, TRPM2, TSSK6, NELFB, PAXX, NDUFAF8, POP7, MAP2K7, GPANK1, MIF, ENTR1, GPS1, HSD17B1, PPP2R5D, ALDH16A1, DUS3L,
E2F1, PMPCA, TIMM29, GNA11, ZNHIT2, ILF3, RCCD1, MRPL28, TP53I13, FBF1, RNF126, MRPL38, TMUB1, PLEKHJ1, GTPBP3, THEM6, PRPF6, HACL2, CFAP119, MRPS12, NAT14, PTBP1, YDJC, GAS2L1, WDR5,
LRP3, CARD9, SH3GL1, FAAP100, SF3A2, NR2F6, PSMC3, LSM7, HINT2, HSD17B10, HAGHL, HDDC3, PDXP, PSMC5, BSG, RHOT2, TRMT61A, FASTK, MTFP1, LONP1, HNRNPL, INTS1, TIMM13, SENP3, TIGD5,
IRAK1, ADAT3, GADD45GIP1, ANAPC2, MCRIP2, DYNC2I2, UQCC3, BORCS6, GTF2F1, TEDC2, PRKAR1B, DEAF1, MSRB1, GJD3, MPDU1, CNTROB, ANAPC11, VPS51, GAMT, AKT1S1, E4F1, ZFYVE19, MAP1S, PYCR1, MEPCE,
HNRNPA0, ZNF668, MRPL2, MRPS26, CBARP, MPND, THAP11, GPR137, SLC33A2, NDUFV1, RNF224, WRAP53, PANX2, TRIM28, RPL8, BCKDK, NAA10, MVB12A, RNF208, TLCD1, FZR1, NAIF1, FANCA, PPAN, SCAF1,
ZNF787, TRIM65, CYB5D2, ELMO3, TEKTIP1, MAP3K10, UNC45A, SNRPB, RNF187, GRK6, KLF16, CCDC85B, POLD1, TAB1, DDA1, MCM5, CDK16, CHST14, NAXE, SLC37A4, USF2, PIN1, ZNF497, PPAN-P2RY11, GRWD1,
ZNF768, CHID1, SCYL1, ASPHD1, SDHAF1, KATNB1, NABP2, STK32C, MRPS34, MYBBP1A, TACC3, ARHGDIA, DNM2, KHSRP, BRAT1, DDX28, RPL36, SLC19A1, HDHD5, MRPL34, SAPCD2, ZNF784, BAX, PFAS, DAZAP1
